Organism: Homo sapiens
Source: HGNC gene groups

Members (3):
- BHMT (betaine--homocysteine S-methyltransferase)
- BHMT2 (betaine--homocysteine S-methyltransferase 2)
- MTR (5-methyltetrahydrofolate-homocysteine methyltransferase)

Gene group: Homocysteine domain containing methyltransferases
Identifier: HGNC group 3351
Parent terms: subgroup of Methyltransferase families grouped by structure
